Organism: Homo sapiens
Source: Enrichr library lncHUB lncRNA Co-Expression
Set type: genes whose expression correlates most with the named gene across public RNA-seq samples
Resource: https://amp.pharm.mssm.edu/lnchub/

Genes (100):
SPDYE6 SHPRH RFX7 SPDYE21 EBLN2 ZNF81 SUMO4 TAS2R43 ANKRD36 WDPCP ATRX PHIP TNRC6B POU2F1 KMT2C TAS2R19 BAZ2B SPDYE8 ZNF292 NKTR USP34 TAS2R3 TAS2R4 ZNF780B ZNF66
ZNF852 GCNT7 OCLM ATAD5 MBD5 C11orf65 ZNF493 SPDYE2 VPS13C SPDYE2B UBN2 ZBTB37 CD160 TAS2R30 BDP1 ARID1B TSSK4 TAS2R46 POU5F2 ATM SPDYE1 ANKRD12 ZNF26 N4BP2L2 KMT2A
ZNF460 VPS13B ARL17A USF3 SPATA31G1 HMBOX1 ANKAR SLC60A2 GPATCH2L LRRC37A SPDYE9 ZNF782 ADAM20 ANKRD61 TYW5 ZNF717 BTBD18 HELB SMG1 SREK1 CHD9 HELZ PROX2 INO80D ZNF141
PHC3 MGA MPHOSPH9 BPTF ZNF484 AGO3 ZNF451 ZNF546 ARL17B TAS2R31 TAS2R13 RC3H1 ATXN3 ZNF808 BIRC6 TUT4 FAM186B NUTM2G ATAD2B C6orf163 SPDYE5 SPDYE16 ANKRD36B TET2 ZNF207

Gene set: LINC01189
